Organism: Homo sapiens
Source: CellMarker 2.0
Tissue: Intestine
Condition: Undefined

Marker genes (1):
- NCR1 (natural cytotoxicity triggering receptor 1): experiment (PMID 31689241)

Cell type: Circulating natural killer cell, Intestine, Undefined
Papers: NKp46-expressing human gut-resident intraepithelial Vδ1 T cell subpopulation exhibits high antitumor activity against colorectal cancer. JCI insight 2019 (PMID 31689241)
